GO term: phosphatidylserine catabolic process
Species: Mus musculus
Database: Gene Ontology annotations
Description: The chemical reactions and pathways resulting in the breakdown of phosphatidylserines, any of a class of glycerophospholipids in which the phosphatidyl group is esterified to the hydroxyl group of L-serine.
Identifier: GO:0006660
Synonyms: phosphatidylserine breakdown; phosphatidylserine catabolism; phosphatidylserine degradation
Parent terms: is a phosphatidylserine metabolic process; is a modified amino acid catabolic process; is a glycerophospholipid catabolic process
Aspect: biological process
Evidence codes: IBA biological aspect of ancestor; IDA direct assay; IEA electronic annotation; IMP mutant phenotype; ISO sequence orthology

Genes annotated directly (4):
- Abhd12 (abhydrolase domain containing 12): acts upstream of or within, IMP PMID:23297193 | involved in, IBA; IEA; ISO
- Abhd12b (abhydrolase domain containing 12B): involved in, IBA
- Abhd16a (abhydrolase domain containing 16A): involved in, IDA PMID:25580854; IBA
- Abhd16b (abhydrolase domain containing 16B): involved in, IBA
